Organism: Homo sapiens
Source: Harmonizome dataset Pathway Commons Protein-Protein Interactions
Set type: interacting protein
Association: protein-protein associations from low-throughput or high-throughput protein-protein interaction data
Measurement: association by data aggregation

Genes (4):
CALM1 GHRL NTS AGT

Gene set: ACE2
angiotensin I converting enzyme 2. The protein encoded by this gene belongs to the angiotensin-converting enzyme family of dipeptidyl carboxydipeptidases and has considerable homology to human angiotensin 1 converting enzyme. This secreted protein catalyzes the cleavage of angiotensin I into angiotensin 1-9, and angiotensin II into the vasodilator angiotensin 1-7. The organ- and cell-specific expression of this gene suggests that it may play a role in the regulation of cardiovascular and renal function, as well as fertility. In addition, the encoded protein is a functional receptor for the spike glycoprotein of the human coronaviruses SARS and HCoV-NL63. [provided by RefSeq, Jul 2008] (NCBI Entrez Gene Database, 59272)
Link: http://www.ncbi.nlm.nih.gov/gene/59272
